Organism: Homo sapiens
Source: miEAA, GO Annotations indirect mature

microRNAs (1):
- hsa-miR-335-5p

microRNA set: sarcosine metabolic process (GO:1901052)
